Organism: Drosophila melanogaster
Source: Alliance of Genome Resources disease annotations
Evidence codes: IEA electronic annotation

Associated genes (1):
- slo (slowpoke): implicated, CEC (slo<E366G>) PMID:33449381; CEA (slo<E366G>) PMID:39053467; CEC (slo<E366G>) PMID:39053467 | implicated via orthology, IEA based on KCNMA1 (Hsa)

Disease: paroxysmal nonkinesigenic dyskinesia 3
A dystonia characterized by epilepsy and attacks of dystonic or choreathetotic movements, which may coexist or occur singly, that has material basis in heterozygous mutation in the KCNMA1 gene on chromosome 10q22.
Identifier: DOID:0070442
Synonyms: generalized epilepsy and paroxysmal dyskinesia; GENERALIZED EPILEPSY-PAROXYSMAL DYSKINESIA SYNDROME; generalized epilepsy with paroxysmal dyskinesia; GEPD; paroxysmal nonkinesigenic dyskinesia 3 with or without generalized epilepsy; PNKD3
Parent terms: is a autosomal dominant disease; is a choreatic disease; is a generalized epilepsy; is a dystonia
